# 90S preribosome

Organism: Rattus norvegicus
Source: Gene Ontology annotations
Aspect: cellular component
Evidence codes: IBA biological aspect of ancestor; IEA electronic annotation

A large ribonucleoprotein complex considered to be the earliest preribosomal complex. In S. cerevisiae, it has a size of 90S and consists of the 35S pre-rRNA, early-associating ribosomal proteins most of which are part of the small ribosomal subunit, the U3 snoRNA and associated proteins.

Genes annotated directly (2):
- Slx9 (SLX9 ribosome biogenesis factor): part of, IEA
- Utp4 (UTP4 small subunit processome component): part of, IEA

Genes annotated directly: part of, IBA (8):
- Tsr1 (TSR1, ribosome maturation factor)
- Srfbp1 (serum response factor binding protein 1)
- Bms1 (BMS1 ribosome biogenesis factor)
- Nop9 (NOP9 nucleolar protein)
- Kri1 (KRI1 homolog)
- Utp20 (UTP20 small subunit processome component)
- Tbl3 (transducin (beta)-like 3)
- Rrp36 (ribosomal RNA processing 36)

Further genes annotated to more specific terms (17):
- Utp18 (UTP18 small subunit processome component)
- Imp3 (IMP U3 small nucleolar ribonucleoprotein 3)
- Nol6 (nucleolar protein 6)
- Pwp2 (PWP2, small subunit processome component)
- Wdr12 (WD repeat domain 12)
- Casp8 (caspase 8)
- Mphosph10 (M-phase phosphoprotein 10)
- Imp4 (IMP U3 small nucleolar ribonucleoprotein 4)
- Noc4l (nucleolar complex associated 4 homolog)
- Pes1 (pescadillo ribosomal biogenesis factor 1)
- Rrp7a (ribosomal RNA processing 7 homolog A)
- Bop1 (BOP1 ribosomal biogenesis factor)
- Nop14 (NOP14 nucleolar protein)
- Noc2l (NOC2-like nucleolar associated transcriptional repressor)
- Wdr3 (WD repeat domain 3)
- Wdr36 (WD repeat domain 36)
- Utp6 (UTP6 small subunit processome component)

Identifier: GO:0030686
Parent terms: is a preribosome
Child terms with annotated genes: Noc1p-Noc2p complex (2); Noc4p-Nop14p complex (2); Pwp2p-containing subcomplex of 90S preribosome (5); UTP-C complex (2); Mpp10 complex (3); PeBoW complex (3)
